Set: axial mesoderm structural organization (GO:0048331)
Species: Danio rerio
Database: FishEnrichr library GO Biological Process GeneRIF
Set type: genes linked to the term through PubMed papers that mention both

Genes (9):
- bmp2b (bone morphogenetic protein 2b)
- cdx4 (caudal type homeobox 4)
- cyp26a1 (cytochrome P450 family 26 subfamily A member 1)
- fgf3 (fibroblast growth factor 3)
- msgn1 (mesogenin 1)
- myf5 (myogenic factor 5)
- ptk7b (protein tyrosine kinase 7b)
- tbx16 (T-box transcription factor 16)
- zmiz2 (zinc finger, MIZ-type containing 2)
